Transcription factor: ZNF266 (zinc finger protein 266)
Species: Homo sapiens
Database: DoRothEA, low-confidence levels D and E
Confidence scale: A (highest, curated) to E (lowest, predicted from motifs or co-expression)

Confidence E, positive mode of regulation (109):
MAU2, LMBR1L, FNBP4, TTLL3, ZNF76, RBM5, AKAP8L, PIGL, PDIA6, SRSF11, NPEPL1, CWC25, QRICH1, CHMP4A, ANAPC2, ANKMY1, PICK1, PAN3, ZGRF1, CLK4, SPG7, YJU2B, ZMYM2, LY6G5B, TCF25,
NKTR, TTC21A, HSPBAP1, HGSNAT, GTF2IRD2, FAM76B, BRF1, IST1, CREBZF, WDR91, CCNL2, UPF3A, SETDB1, STRADA, SUN1, GPATCH1, PCBP1, MAN2C1, GOLGA6L4, BDH2, RXRB, PIP4P1, SPSB3, ARMCX4, SIN3B,
NISCH, MFSD8, GTF2IRD2B, SRSF5, PARP6, HPS4, NASP, DCAF8, TTC32, ORMDL1, CEP95, NSMCE4A, DCUN1D2, NR2C1, TIA1, ZNF345, MTERF2, OVGP1, KANSL3, ZNF10, LUC7L, NUP43, SF3B1, CLEC2D, U2AF1L4,
PIGG, FYRD1, RBM39, RBM25, SNX15, ANKRA2, LUC7L3, MBTD1, THOC1, EXOSC8, PPOX, TAF11, AHSA2P, CENATAC, FAM229A, SFSWAP, DDX39B, ERCC5, GIGYF1, ZNF224, IKBKB, ANKZF1, KHDC4, ZNF226, NIT2,
CIRBP, GOLGA8B, ARGLU1, TENT2, ZNF529, LUC7L2, METTL22, TSC1, ZNF83
